Organism: Homo sapiens
Source: miEAA, miRTarBase mature

microRNAs (77):
- hsa-miR-4756-5p
- hsa-miR-149-3p
- hsa-miR-4779
- hsa-miR-4731-3p
- hsa-miR-944
- hsa-miR-539-3p
- hsa-miR-380-3p
- hsa-miR-1249-5p
- hsa-miR-485-3p
- hsa-miR-5579-3p
- hsa-miR-3912-5p
- hsa-miR-4701-5p
- hsa-miR-5580-3p
- hsa-miR-3127-5p
- hsa-miR-4487
- hsa-miR-6785-5p
- hsa-miR-708-5p
- hsa-miR-1277-5p
- hsa-miR-383-5p
- hsa-miR-320a-3p
- hsa-miR-6129
- hsa-miR-6083
- hsa-miR-6780a-5p
- hsa-miR-7106-5p
- hsa-miR-7108-5p
- hsa-miR-140-3p
- hsa-miR-190a-3p
- hsa-miR-223-5p
- hsa-miR-4728-5p
- hsa-miR-5701
- hsa-miR-1273h-5p
- hsa-miR-4510
- hsa-miR-6823-5p
- hsa-miR-6799-5p
- hsa-miR-6776-5p
- hsa-miR-377-3p
- hsa-miR-6797-5p
- hsa-miR-411-3p
- hsa-miR-4772-5p
- hsa-miR-2115-5p
- hsa-miR-6883-5p
- hsa-miR-379-3p
- hsa-miR-3192-5p
- hsa-miR-4801
- hsa-miR-4495
- hsa-miR-663b
- hsa-miR-4739
- hsa-miR-3692-3p
- hsa-miR-6834-3p
- hsa-miR-28-5p
- hsa-miR-6133
- hsa-miR-3924
- hsa-miR-567
- hsa-miR-297
- hsa-miR-4701-3p
- hsa-miR-5011-5p
- hsa-miR-3689a-3p
- hsa-miR-511-3p
- hsa-miR-3136-3p
- hsa-miR-765
- hsa-miR-3689b-3p
- hsa-miR-1262
- hsa-miR-588
- hsa-miR-6130
- hsa-miR-6127
- hsa-miR-124-3p
- hsa-miR-504-3p
- hsa-miR-6798-5p
- hsa-miR-1321
- hsa-miR-33a-3p
- hsa-miR-6736-5p
- hsa-miR-30b-3p
- hsa-miR-3689c
- hsa-miR-7155-3p
- hsa-miR-6779-5p
- hsa-miR-3139
- hsa-miR-183-3p

microRNA set: NRF1
